Organism: Dictyostelium discoideum
Source: Gene Ontology annotations
Aspect: biological process
Evidence codes: IBA biological aspect of ancestor

Genes annotated directly (3):
- DDB_G0280831 (phosphoglycerate mutase domain-containing protein): involved in, IBA
- gpmA (phosphoglycerate mutase): involved in, IBA
- pfkA (hypothetical protein): involved in, IBA

GO term: canonical glycolysis
The glycolytic process that begins with the conversion of glucose to glucose-6-phosphate by glucokinase activity. Glycolytic processes are the chemical reactions and pathways resulting in the breakdown of a carbohydrate into pyruvate, with the concomitant production of a small amount of ATP.
Identifier: GO:0061621
Parent terms: is a glucose catabolic process; is a glycolytic process through glucose-6-phosphate
